M.vlp
Caenorhabditis elegans, Alliance of Genome Resources curated wild-type expression

post-embryonic cell of pedigree M.vlp

Identifier: WBbt:0007182
Parent terms: is a post-embryonic cell

Genes expressed here (4):
- fozi-1 (Formin-homology and zinc finger domains protein 1): (Nematoda Life Stage, immunohistochemistry) PMID:17138663
- hlh-8 (Twist-related protein): (Nematoda Life Stage, immunohistochemistry) PMID:9716413; (Nematoda Life Stage, in situ reporter) PMID:9716413
- lin-12 (lin-12/Notch intracellular domain): (Nematoda Life Stage, in situ reporter) PMID:8647389
- mls-2 (Homeobox protein mls-2): (Nematoda Life Stage, immunohistochemistry) PMID:16107479
